SNRPA (Homo sapiens): relations recorded in curated interaction databases

SNRPA interacts with AAR2 (BioGRID) [PMID 28515276]; ACAA2 (BioGRID) [PMID 34133714]; ACACA (BioGRID) [PMID 35831314]; ACE2 (BioGRID) [PMID 34709727]; ACIN1 (BioGRID) [PMID 35271311]; ADAR (BioGRID) [PMID 35271311]; AGMAT (BioGRID) [PMID 22939629]; AHCYL1 (BioGRID) [PMID 22939629]; AKAP8 (BioGRID) [PMID 35271311]; ALYREF (BioGRID) [PMID 35271311]; API5 (BioGRID) [PMID 35271311]; APOBEC3C (BioGRID) [PMID 34133714]; AQR (BioGRID) [PMID 35271311]; AR (BIND) [PMID 16137620]; ARGLU1 (IntAct) [PMID 30698747]; ARHGAP23 (IntAct/BioGRID) [PMID 32203420]; ARHGEF5 (IntAct/BioGRID) [PMID 32203420]; ARIH2 (BioGRID) [PMID 31253590]; ARL6IP4 (BioGRID) [PMID 35271311]; ATF1 (BioGRID) [PMID 29884807, 35271311]; ATF2 (BIND) [PMID 15546613]; ATIC (IntAct/BioGRID) [PMID 17353931]; AURKA (BioGRID) [PMID 32989298]; BAG4 (BioGRID) [PMID 34133714]; BCAS2 (BioGRID) [PMID 35271311].
SNRPA interacts with BCLAF1 (BioGRID) [PMID 35271311]; BIRC3 (BioGRID) [PMID 30948266]; BLVRA (BIND) [PMID 16137620]; BMI1 (IntAct) [PMID 34316702]; BRD4 (BioGRID) [PMID 32416067, 35987950]; BUD31 (BioGRID) [PMID 35271311]; BZW1 (BioGRID) [PMID 35831314]; CAAP1 (BioGRID) [PMID 35271311]; CAND1 (IntAct/BioGRID) [PMID 21145461]; CARM1 (BIND/BioGRID) [PMID 16137620, 35831314]; CCAR1 (BioGRID) [PMID 35271311]; CCDC12 (BioGRID) [PMID 35271311]; CCNF (BioGRID) [PMID 33729478, 36114006]; CD2BP2 (IntAct/BioGRID) [PMID 15105431, 35271311]; CDC40 (BioGRID) [PMID 35271311]; CDC5L (IntAct/BioGRID) [PMID 11101529, 20467437, 35271311, 35831314]; CDC6 (BIND) [PMID 16109380]; CDC73 (BioGRID) [PMID 35271311]; CDK2 (BioGRID) [PMID 21319273]; CDK7 (BioGRID) [PMID 36042349]; CDKN2A (IntAct/BioGRID) [PMID 17955473]; CFL1 (BioGRID) [PMID 34133714]; CFTR (IntAct/BioGRID) [PMID 26618866]; CHMP4C (BioGRID) [PMID 31586073]; CHTOP (IntAct/BioGRID) [PMID 32296183, 35271311].
SNRPA interacts with CIRBP (IntAct/BioGRID) [PMID 25416956, 31515488]; CISD1 (BioGRID) [PMID 34133714]; CIT (BioGRID) [PMID 31586073]; CLDN11 (BIND) [PMID 15924147]; CLK2 (BioGRID) [PMID 35271311]; CMTR2 (BioGRID) [PMID 35271311]; COPS5 (IntAct/BioGRID) [PMID 21145461]; CPLX1 (BioGRID) [PMID 22939629]; CPSF1 (BioGRID) [PMID 35271311]; CPSF2 (BioGRID) [PMID 35271311]; CPSF7 (BioGRID) [PMID 35271311]; CREBBP (BIND) [PMID 15829968]; CRNKL1 (BioGRID) [PMID 35271311, 35831314]; CRTAP (BioGRID) [PMID 35271311]; CSTF1 (BioGRID) [PMID 35271311]; CSTF2 (BioGRID) [PMID 35271311]; CTNNB1 (BIND) [PMID 15829968]; CTNNBL1 (BioGRID) [PMID 35271311, 35831314]; CTR9 (BioGRID) [PMID 35271311]; CTSL (BioGRID) [PMID 34709727]; CUL1 (IntAct/BioGRID) [PMID 21145461]; CUL2 (IntAct/BioGRID) [PMID 21145461]; CUL3 (IntAct/BioGRID) [PMID 21145461]; CUL4A (IntAct/BioGRID) [PMID 21145461]; CUL4B (IntAct/BioGRID) [PMID 21145461].
SNRPA interacts with CUL5 (IntAct/BioGRID) [PMID 21145461]; CUL7 (BioGRID) [PMID 24711643, 31343991]; CWC15 (BioGRID) [PMID 35271311, 35831314]; CWC22 (BioGRID) [PMID 35271311]; DAPK1 (IntAct/BioGRID) [PMID 29513927]; DAZAP1 (IntAct/BioGRID) [PMID 32296183]; DDIT4L (IntAct/BioGRID) [PMID 32296183]; DDRGK1 (BioGRID) [PMID 32807901]; DDX17 (BioGRID) [PMID 34133714, 35271311]; DDX20 (BioGRID) [PMID 35271311]; DDX21 (BioGRID) [PMID 35271311]; DDX23 (BioGRID) [PMID 35271311]; DDX24 (BioGRID) [PMID 35864588]; DDX39A (BioGRID) [PMID 35271311]; DDX39B (IntAct/BioGRID) [PMID 32296183, 35271311, 35831314]; DDX3X (BioGRID) [PMID 35271311]; DDX41 (BioGRID) [PMID 35271311]; DDX42 (BioGRID) [PMID 35271311]; DDX5 (BioGRID) [PMID 35271311, 35831314]; DHX15 (BioGRID) [PMID 35271311]; DHX30 (BioGRID) [PMID 35271311]; DHX8 (BioGRID) [PMID 35271311]; DHX9 (BioGRID) [PMID 35271311]; DIDO1 (BioGRID) [PMID 35271311]; DMRTB1 (BioGRID) [PMID 34133714].
SNRPA interacts with DYNC1H1 (BioGRID) [PMID 35831314]; E2F1 (BIND) [PMID 12808131]; E2F4 (BIND/BioGRID) [PMID 11799067, 15525513, 15782160, 35253629]; EED (BioGRID) [PMID 24457600]; EEF1A1 (BioGRID) [PMID 22939629]; EEF1B2 (BioGRID) [PMID 22939629]; EFTUD2 (BioGRID) [PMID 35271311]; EGFR (IntAct/BioGRID) [PMID 35384245]; EIF4A3 (BioGRID) [PMID 35271311]; ELAVL1 (BioGRID) [PMID 35271311]; ENOX2 (IntAct/BioGRID) [PMID 25416956, 32296183]; EP300 (BIND/BioGRID) [PMID 16137620, 30110629, 33742100]; ERH (BioGRID) [PMID 35271311]; ESR2 (BioGRID) [PMID 29509190]; EWSR1 (BioGRID) [PMID 24999758, 29884807]; EXOSC8 (BioGRID) [PMID 34133714]; EZH2 (BioGRID) [PMID 24457600]; FANCD2 (BioGRID) [PMID 31180492]; FBXO7 (BioGRID) [PMID 27503909]; FIP1L1 (BioGRID) [PMID 35271311]; FN1 (IntAct/BioGRID) [PMID 19738201]; FOLR1 (BioGRID) [PMID 34185411]; FUBP1 (IntAct/BioGRID) [PMID 32296183]; FUS (BioGRID) [PMID 29884807, 35271311]; FYTTD1 (BioGRID) [PMID 35271311].
SNRPA interacts with FZR1 (BioGRID) [PMID 33306668]; GABARAP (IntAct) [PMID 20562859]; GABARAPL2 (IntAct) [PMID 20562859]; GABPB1 (IntAct/BioGRID) [PMID 25416956]; GCN1 (BioGRID) [PMID 35831314]; GEMIN2 (BioGRID) [PMID 35271311]; GEMIN4 (BioGRID) [PMID 35271311]; GEMIN5 (BioGRID) [PMID 35271311, 35831314]; GEMIN6 (BioGRID) [PMID 35271311]; GEMIN8 (BioGRID) [PMID 35271311]; GIGYF1 (IntAct/BioGRID) [PMID 32296183]; GIT1 (BioGRID) [PMID 22863883]; GTF2F1 (BioGRID) [PMID 22939629]; H2AC4 (BioGRID) [PMID 27248496]; H2AC8 (BioGRID) [PMID 27248496]; H3C1 (IntAct/BioGRID) [PMID 29568061]; H3C10 (IntAct/BioGRID) [PMID 29568061]; H3C11 (IntAct/BioGRID) [PMID 29568061]; H3C12 (IntAct/BioGRID) [PMID 29568061]; H3C2 (IntAct/BioGRID) [PMID 29568061]; H3C3 (IntAct/BioGRID) [PMID 29568061]; H3C4 (IntAct/BioGRID) [PMID 29568061]; H3C6 (IntAct/BioGRID) [PMID 29568061]; H3C7 (IntAct/BioGRID) [PMID 29568061]; H3C8 (IntAct/BioGRID) [PMID 29568061].
SNRPA interacts with H4C1 (BioGRID) [PMID 30804502]; H4C11 (BioGRID) [PMID 30804502]; H4C12 (BioGRID) [PMID 30804502]; H4C13 (BioGRID) [PMID 30804502]; H4C14 (BioGRID) [PMID 30804502]; H4C15 (BioGRID) [PMID 30804502]; H4C16 (BioGRID) [PMID 30804502]; H4C2 (BioGRID) [PMID 30804502]; H4C3 (BioGRID) [PMID 30804502]; H4C4 (BioGRID) [PMID 30804502]; H4C5 (BioGRID) [PMID 30804502]; H4C6 (BioGRID) [PMID 30804502]; H4C8 (BioGRID) [PMID 30804502]; H4C9 (BioGRID) [PMID 30804502]; HCFC1 (BioGRID) [PMID 35271311]; HEXIM1 (BioGRID) [PMID 29845934]; HIF1AN (IntAct) [PMID 29426014]; HMGA1 (BIND) [PMID 15924147]; HNF4A (BIND) [PMID 14988562]; HNRNPA0 (BioGRID) [PMID 34133714, 35271311]; HNRNPA1 (BioGRID) [PMID 35271311, 35831314]; HNRNPA2B1 (BioGRID) [PMID 35271311, 35831314]; HNRNPA3 (BioGRID) [PMID 35271311]; HNRNPAB (BioGRID) [PMID 35271311]; HNRNPC (BioGRID) [PMID 35271311, 35831314].
SNRPA interacts with HNRNPD (BioGRID) [PMID 35271311]; HNRNPDL (BioGRID) [PMID 35271311]; HNRNPH3 (BioGRID) [PMID 22939629, 35271311]; HNRNPK (IntAct/BioGRID) [PMID 22365833, 25416956, 32296183, 34133714, 35271311]; HNRNPL (BioGRID) [PMID 35271311]; HNRNPLL (BioGRID) [PMID 34133714]; HNRNPM (BioGRID) [PMID 35271311, 35831314]; HNRNPR (BioGRID) [PMID 34133714, 35271311]; HNRNPU (IntAct/BioGRID) [PMID 22939629, 30021884, 35271311]; HNRNPUL1 (BioGRID) [PMID 35271311]; HNRNPUL2 (BioGRID) [PMID 35271311]; HSPA8 (BioGRID) [PMID 35831314]; HUWE1 (BioGRID) [PMID 35271311]; IARS2 (IntAct/BioGRID) [PMID 30021884]; IFIT1 (IntAct/BioGRID) [PMID 21642987]; IFIT2 (IntAct/BioGRID) [PMID 21642987]; IFIT3 (IntAct/BioGRID) [PMID 21642987]; IGF2BP1 (BioGRID) [PMID 35271311]; IGF2BP3 (BioGRID) [PMID 35271311]; IK (BioGRID) [PMID 35271311]; IL7R (BioGRID) [PMID 23151878]; ILF2 (BioGRID) [PMID 35271311, 35831314]; ILF3 (BioGRID) [PMID 35271311]; ISY1 (BioGRID) [PMID 35271311]; IWS1 (BioGRID) [PMID 35271311].
SNRPA interacts with JUN (BIND) [PMID 15546613]; KAT5 (BIND) [PMID 15829968]; KHDRBS1 (BioGRID) [PMID 35271311]; KHDRBS3 (BioGRID) [PMID 35271311]; KIN (BioGRID) [PMID 35271311]; KLHL8 (BioGRID) [PMID 35271311]; LARP7 (BioGRID) [PMID 29845934, 35271311]; LENG8 (IntAct/BioGRID) [PMID 25416956, 32296183, 35271311]; LEO1 (BioGRID) [PMID 35271311]; LHX4 (IntAct/BioGRID) [PMID 32296183]; LIN28A (BioGRID) [PMID 24778252]; LIN28B (BioGRID) [PMID 24778252]; LNX1 (IntAct/BioGRID) [PMID 32296183]; LSM1 (BioGRID) [PMID 29395067]; LSM2 (BioGRID) [PMID 29395067, 35271311]; LSM4 (BioGRID) [PMID 29395067, 35271311]; LSM6 (BioGRID) [PMID 35271311]; LSM7 (BioGRID) [PMID 35271311]; LTK (IntAct/BioGRID) [PMID 35384245]; LUC7L (BioGRID) [PMID 35271311]; LUC7L3 (BioGRID) [PMID 35271311]; LYAR (BioGRID) [PMID 34133714]; MAFB (BioGRID) [PMID 31822558]; MAGOH (BioGRID) [PMID 35271311]; MAGOHB (BioGRID) [PMID 35271311].
SNRPA interacts with MAP1B (BioGRID) [PMID 35777956]; MAPK14 (BioGRID) [PMID 35271311]; MAPK7 (BioGRID) [PMID 35271311]; MAPT (IntAct) [PMID 35063084]; MAST2 (BioGRID) [PMID 35271311]; MATR3 (IntAct/BioGRID) [PMID 26496610, 35271311]; MAX (BIND) [PMID 12808131]; MBD3 (BIND) [PMID 14633992]; MBNL1 (BioGRID) [PMID 34133714]; MBNL2 (IntAct/BioGRID) [PMID 32296183]; MCM5 (BIND) [PMID 16109380]; MECP2 (BIND) [PMID 14633992]; MED1 (BIND) [PMID 16137620]; METTL13 (IntAct/BioGRID) [PMID 25416956]; MFAP1 (BioGRID) [PMID 35271311]; MRPL15 (IntAct/BioGRID) [PMID 32296183]; MRPS10 (BioGRID) [PMID 35271311]; MRPS15 (BioGRID) [PMID 35271311]; MRPS23 (BioGRID) [PMID 35271311]; MRPS9 (BioGRID) [PMID 35271311]; MTREX (BioGRID) [PMID 35271311]; MTUS2 (IntAct/BioGRID) [PMID 25416956]; MYC (BIND/BioGRID) [PMID 12808131, 29467282, 35013218]; MYCN (BioGRID) [PMID 35013218]; MYT1L (IntAct/BioGRID) [PMID 30021884].
SNRPA interacts with NBR1 (BioGRID) [PMID 33545068]; NCBP1 (IntAct/BioGRID) [PMID 32960270, 35271311]; NCBP2 (IntAct/BioGRID) [PMID 24981860, 35271311]; NCBP3 (BioGRID) [PMID 35271311]; NCOA1 (BIND) [PMID 16137620]; NCOA2 (BIND) [PMID 16137620]; NCOA3 (BIND) [PMID 16137620]; NCOA5 (BioGRID) [PMID 35271311]; NDUFAF3 (IntAct/BioGRID) [PMID 25416956, 32296183]; NGB (BioGRID) [PMID 31405213]; NKAP (BioGRID) [PMID 35271311]; NKTR (BioGRID) [PMID 35271311]; NONO (BioGRID) [PMID 21566083, 35831314]; NR2C2 (BioGRID) [PMID 30463901]; NSRP1 (BioGRID) [PMID 35271311]; NTRK1 (BioGRID) [PMID 25921289]; NUDCD2 (BioGRID) [PMID 32665550]; NUP42 (BioGRID) [PMID 35271311]; NUPR1 (BioGRID) [PMID 32780723]; NXF1 (BioGRID) [PMID 34133714]; OBSL1 (BioGRID) [PMID 24711643, 31343991]; OGT (BioGRID) [PMID 35271311]; ORC1 (BIND) [PMID 16109380]; ORC2 (BIND) [PMID 15910003, 16109380]; ORC4 (BIND) [PMID 16109380].
SNRPA interacts with OTX2 (IntAct/BioGRID) [PMID 32296183]; P4HA1 (BioGRID) [PMID 35271311]; PABPC1 (BioGRID) [PMID 22939629]; PABPN1 (BioGRID) [PMID 35271311]; PAF1 (BioGRID) [PMID 35271311]; PAK4 (IntAct) [PMID 29100370]; PAPOLA (HPRD) [PMID 10742179]; PAXBP1 (BioGRID) [PMID 35271311]; PCBP1 (IntAct/BioGRID) [PMID 25416956, 31515488, 32296183]; PCBP2 (IntAct/BioGRID) [PMID 25416956, 34133714]; PCBP3 (IntAct/BioGRID) [PMID 32296183, 34133714]; PCF11 (BioGRID) [PMID 35271311]; PEG10 (BioGRID) [PMID 34133714]; PHB1 (BioGRID) [PMID 27025967]; PHF3 (BioGRID) [PMID 35271311]; PLEKHA4 (BioGRID) [PMID 31091453]; PLRG1 (BioGRID) [PMID 35271311, 35831314]; PNN (BioGRID) [PMID 35271311]; POLDIP3 (BioGRID) [PMID 35271311]; POLR2A (BIND/BioGRID) [PMID 15899964, 29884807, 35271311]; POLR2B (BioGRID) [PMID 35271311]; POLR2C (BioGRID) [PMID 35271311]; POLR2D (BioGRID) [PMID 35271311]; POLR2E (BioGRID) [PMID 35271311]; POLR2G (BioGRID) [PMID 35271311].
SNRPA interacts with POLR2I (BioGRID) [PMID 35271311]; POLR2J (BioGRID) [PMID 35271311]; POLR2K (BioGRID) [PMID 35271311]; POLR2L (BioGRID) [PMID 35271311]; POLR3E (BioGRID) [PMID 35271311]; PPHLN1 (BioGRID) [PMID 35271311]; PPIE (BioGRID) [PMID 35271311]; PPIG (BioGRID) [PMID 35271311]; PPIL1 (BioGRID) [PMID 35271311]; PPM1G (IntAct/DIP) [PMID 17572683]; PPP1CA (BioGRID) [PMID 35831314]; PPP1CC (BioGRID) [PMID 30344098]; PPP1R10 (BioGRID) [PMID 35271311]; PPP1R8 (BioGRID) [PMID 35271311]; PPWD1 (BioGRID) [PMID 35271311]; PQBP1 (BioGRID) [PMID 35271311]; PRC1 (BioGRID) [PMID 31586073]; PRDX3 (BioGRID) [PMID 35831314]; PRKDC (BioGRID) [PMID 22863883, 35831314]; PRKN (BioGRID) [PMID 35987950]; PRMT1 (BioGRID) [PMID 34728620]; PRNP (BioGRID) [PMID 29791485, 36543142]; PRP4K (BioGRID) [PMID 35271311]; PRPF19 (BioGRID) [PMID 22939629, 35271311, 35831314]; PRPF3 (BioGRID) [PMID 35271311].
SNRPA interacts with PRPF31 (BioGRID) [PMID 35271311]; PRPF4 (BioGRID) [PMID 35271311]; PRPF40A (BioGRID) [PMID 35271311]; PRPF6 (BioGRID) [PMID 26344197, 34133714, 35271311]; PRPF8 (BioGRID) [PMID 35271311]; PRR3 (BioGRID) [PMID 34133714]; PRRC2C (BioGRID) [PMID 35831314]; PTBP1 (IntAct/BioGRID/HPRD) [PMID 16189514, 17507659, 22365833, 25416956, 31515488, 34133714]; PTBP2 (IntAct/BioGRID) [PMID 22365833, 32296183, 34133714]; PTBP3 (IntAct) [PMID 22575643]; PTCD3 (BioGRID) [PMID 35271311]; PTEN (BioGRID) [PMID 32249768]; PUF60 (BioGRID) [PMID 34133714]; QKI (IntAct/BioGRID) [PMID 25416956, 34133714]; RACK1 (BioGRID) [PMID 34133714]; RAD18 (BioGRID) [PMID 31076518]; RALY (BioGRID) [PMID 35271311]; RASAL3 (IntAct/BioGRID) [PMID 32296183]; RASGRF2 (IntAct/BioGRID) [PMID 32203420]; RBBP6 (BioGRID) [PMID 35271311]; RBFOX2 (BioGRID) [PMID 34133714]; RBL2 (BIND) [PMID 15525513]; RBM10 (BioGRID) [PMID 34133714]; RBM11 (IntAct/BioGRID) [PMID 32296183]; RBM15 (BioGRID) [PMID 35271311].
SNRPA interacts with RBM22 (BioGRID) [PMID 34133714, 35271311]; RBM25 (BioGRID) [PMID 35271311]; RBM3 (IntAct/BioGRID) [PMID 25416956, 29892012, 31515488, 32296183, 34133714]; RBM39 (BioGRID) [PMID 28302793]; RBM42 (IntAct/BioGRID) [PMID 22365833, 34133714, 35271311]; RBM4B (IntAct/BioGRID) [PMID 32296183]; RBM6 (BioGRID) [PMID 35271311]; RBM7 (BioGRID) [PMID 34133714, 35271311]; RBM8A (BioGRID) [PMID 35271311]; RBMX (IntAct/BioGRID) [PMID 25416956, 35271311, 35831314]; RBMY1A1 (IntAct/BioGRID) [PMID 30886144, 32296183]; RBMY1F (IntAct/BioGRID) [PMID 32296183]; RBMY1J (IntAct/BioGRID) [PMID 32296183]; RBPMS2 (IntAct/BioGRID) [PMID 32296183]; RC3H1 (BioGRID) [PMID 30209976]; RC3H2 (BioGRID) [PMID 30209976]; RIOK1 (BioGRID) [PMID 21081503]; RIOK2 (IntAct/BioGRID) [PMID 32707033]; RNF2 (BioGRID) [PMID 24457600]; RNPS1 (IntAct/BioGRID) [PMID 17353931, 26496610, 35271311]; RPL23 (BioGRID) [PMID 34133714]; RPRD1B (BioGRID) [PMID 35271311]; RPRD2 (BioGRID) [PMID 35271311]; RSRC1 (BioGRID) [PMID 35271311]; RUVBL1 (BIND) [PMID 15829968].
SNRPA interacts with SAFB (BioGRID) [PMID 35271311]; SAFB2 (BioGRID) [PMID 35271311]; SAP18 (BioGRID) [PMID 35271311]; SART1 (BioGRID) [PMID 35271311]; SART3 (BioGRID) [PMID 35271311]; SCAF11 (BioGRID) [PMID 35271311]; SCAF4 (BioGRID) [PMID 35271311]; SCAND1 (BioGRID) [PMID 35271311]; SDCBP (IntAct/BioGRID) [PMID 32296183]; SERPINB13 (BIND) [PMID 15829968]; SETD2 (BioGRID) [PMID 35271311]; SF1 (IntAct/BioGRID) [PMID 26420826, 34133714, 35831314]; SF3A1 (BioGRID) [PMID 22939629, 35271311, 35831314]; SF3A2 (IntAct/BioGRID) [PMID 17332742, 26344197, 35831314]; SF3A3 (BioGRID) [PMID 22939629, 26344197, 35271311, 35831314]; SF3B1 (BioGRID) [PMID 22939629, 26344197, 35271311, 35831314]; SF3B2 (BioGRID) [PMID 35271311, 35831314]; SF3B3 (BioGRID) [PMID 22939629, 35271311]; SF3B4 (BioGRID) [PMID 35271311, 35831314]; SF3B5 (BioGRID) [PMID 22939629]; SF3B6 (BioGRID) [PMID 35271311]; SFN (BioGRID) [PMID 17361185]; SFPQ (IntAct/BioGRID/HPRD) [PMID 9848648, 17507659, 21566083, 34133714, 35271311, 35831314]; SKIC8 (BioGRID) [PMID 35271311]; SLTM (BioGRID) [PMID 35271311].
SNRPA interacts with SLU7 (BioGRID) [PMID 35831314]; SMAD5 (IntAct/BioGRID/HPRD) [PMID 15231748]; SMN1 (IntAct/BioGRID) [PMID 9323129, 35271311]; SMN2 (IntAct/BioGRID) [PMID 9323129, 35271311]; SMNDC1 (BioGRID) [PMID 35271311]; SMU1 (BioGRID) [PMID 35271311]; SMURF1 (BioGRID) [PMID 23184937]; SNIP1 (BioGRID) [PMID 35271311]; SNRNP200 (BioGRID) [PMID 35271311, 35831314]; SNRNP40 (BioGRID) [PMID 35271311, 37689310]; SNRNP70 (IntAct/BioGRID) [PMID 28514442, 29802200, 33961781, 35271311, 35831314]; SNRPA1 (IntAct/BioGRID) [PMID 22365833, 22939629, 25416956, 26344197, 32296183, 34133714 and 2 more]; SNRPB (BioGRID) [PMID 33961781, 35271311, 35831314]; SNRPB2 (BioGRID) [PMID 35271311, 35831314]; SNRPC (BioGRID) [PMID 29884807, 33961781, 35271311]; SNRPD1 (BioGRID) [PMID 35271311, 35831314]; SNRPD2 (BioGRID) [PMID 35271311, 35831314]; SNRPD3 (BioGRID) [PMID 33961781, 35271311, 35831314]; SNRPE (IntAct/BioGRID) [PMID 28514442, 33961781, 35271311, 35831314]; SNRPF (IntAct/BioGRID) [PMID 28514442, 33961781, 35271311]; SNRPG (BioGRID) [PMID 28514442, 33961781]; SNRPGP15 (IntAct) [PMID 28514442]; SNRPN (IntAct/BioGRID) [PMID 28514442, 33961781, 34133714]; SNU13 (BioGRID) [PMID 35271311]; SNW1 (BioGRID) [PMID 35271311, 35831314].
SNRPA interacts with SON (BioGRID) [PMID 35271311]; SP1 (BIND) [PMID 15838506]; SRPK1 (IntAct/BioGRID) [PMID 32707033, 35271311]; SRPK2 (IntAct/BioGRID) [PMID 23602568, 32707033, 35271311]; SRPK3 (IntAct/BioGRID) [PMID 23602568, 32707033]; SRRM1 (BioGRID) [PMID 35271311, 35831314]; SRRM2 (BioGRID) [PMID 35271311]; SRRT (BioGRID) [PMID 35271311]; SRSF1 (BioGRID) [PMID 35271311, 35831314]; SRSF10 (BioGRID) [PMID 35271311]; SRSF11 (BioGRID) [PMID 22939629]; SRSF2 (BioGRID) [PMID 35831314]; SRSF3 (BioGRID) [PMID 34133714]; SRSF4 (BioGRID) [PMID 35271311]; SRSF8 (BioGRID) [PMID 34133714]; SRSF9 (BioGRID) [PMID 35271311]; SSRP1 (BioGRID) [PMID 35271311]; STAU1 (BioGRID) [PMID 35271311]; STIP1 (BioGRID) [PMID 33239621]; STRAP (BioGRID) [PMID 35271311, 35831314]; SUGP1 (BioGRID) [PMID 34133714, 35271311]; SUPT16H (BioGRID) [PMID 35271311]; SUPT4H1 (BioGRID) [PMID 35271311]; SUPT5H (BioGRID) [PMID 35271311]; SUPT6H (BioGRID) [PMID 35271311].
SNRPA interacts with SUZ12 (BioGRID) [PMID 24457600]; SYF2 (BioGRID) [PMID 35271311]; SYMPK (BioGRID) [PMID 35271311]; SYNCRIP (BioGRID) [PMID 35271311]; TADA2A (BioGRID) [PMID 20508642]; TAF1 (BIND) [PMID 12808131, 15899964, 15988478]; TAF15 (BioGRID) [PMID 29884807, 35271311]; TASOR (BioGRID) [PMID 35271311]; TBCK (IntAct/BioGRID) [PMID 32707033]; TBP (BIND) [PMID 16137620]; TCERG1 (BioGRID) [PMID 35271311]; TERF2 (BioGRID) [PMID 35271311]; TERF2IP (BioGRID) [PMID 35271311]; TFIP11 (BioGRID) [PMID 34133714, 35271311, 35831314]; TGS1 (BioGRID) [PMID 35271311]; THOC1 (BioGRID) [PMID 35271311]; THOC5 (BioGRID) [PMID 35271311]; THOC6 (BioGRID) [PMID 35271311]; THOC7 (BioGRID) [PMID 35271311]; THRAP3 (BioGRID) [PMID 35271311]; TIA1 (IntAct) [PMID 12486009]; TIAL1 (IntAct/BioGRID) [PMID 32296183, 35271311]; TIMM13 (BioGRID) [PMID 22939629]; TLE5 (IntAct/BioGRID) [PMID 32296183]; TNFAIP8L1 (IntAct/BioGRID) [PMID 32296183].
SNRPA interacts with TNIP2 (BioGRID) [PMID 27609421]; TNPO1 (BioGRID) [PMID 22939629]; TOE1 (BioGRID) [PMID 35271311]; TOP1 (BioGRID) [PMID 35271311]; TOP2A (BioGRID) [PMID 35831314]; TOP3B (BioGRID) [PMID 34709727]; TOX4 (BioGRID) [PMID 35271311]; TP53 (BIND) [PMID 16009130]; TP53BP1 (IntAct) [PMID 29656893]; TP63 (IntAct/BioGRID) [PMID 20085233]; TP73 (BIND) [PMID 15893728]; TPD52 (BioGRID) [PMID 35271311]; TRA2A (BioGRID) [PMID 35271311]; TRA2B (BioGRID) [PMID 35271311, 35831314]; TRIM24 (BioGRID) [PMID 22939629]; TRIM27 (IntAct/BioGRID) [PMID 25416956, 32296183]; TRIM31 (BioGRID) [PMID 34650049]; TRIM67 (BioGRID) [PMID 36215168]; TRIR (IntAct/BioGRID/HPRD) [PMID 16189514, 22365833, 32296183]; TST (BioGRID) [PMID 22939629]; TXNL4A (BioGRID) [PMID 35271311]; U2AF2 (IntAct/BioGRID) [PMID 21516116, 22365833, 25416956, 32296183, 35831314]; UBC (BioGRID) [PMID 19373254]; UFL1 (BioGRID) [PMID 32807901]; ULK3 (IntAct/BioGRID) [PMID 32707033].
SNRPA interacts with USP39 (BioGRID) [PMID 35271311]; VCL (BIND) [PMID 15163412]; VIRMA (BioGRID) [PMID 35271311]; WBP4 (IntAct/BioGRID) [PMID 16055720, 34133714]; WDR33 (BioGRID) [PMID 35271311]; WDR82 (BioGRID) [PMID 35271311]; XAB2 (BioGRID) [PMID 35271311]; XPO1 (BioGRID) [PMID 26673895]; XRCC5 (BIND) [PMID 15910003]; YARS1 (BioGRID) [PMID 26344197]; YLPM1 (BioGRID) [PMID 35271311]; YTHDC1 (BioGRID) [PMID 35271311]; YTHDF1 (BioGRID) [PMID 34133714]; YTHDF3 (BioGRID) [PMID 34133714]; ZC3H10 (BioGRID) [PMID 34133714]; ZC3H11A (BioGRID) [PMID 35271311]; ZC3H14 (BioGRID) [PMID 35271311]; ZC3H18 (IntAct/BioGRID) [PMID 29298432, 35271311]; ZC3H4 (BioGRID) [PMID 35271311]; ZC3HAV1 (BioGRID) [PMID 34133714]; ZCCHC13 (IntAct/BioGRID) [PMID 32296183]; ZCCHC8 (BioGRID) [PMID 35271311]; ZFC3H1 (BioGRID) [PMID 35271311]; ZFR (BioGRID) [PMID 35271311]; ZMAT2 (BioGRID) [PMID 35271311].
SNRPA interacts with ZNF207 (BioGRID) [PMID 35271311]; ZNF318 (BioGRID) [PMID 35271311]; ZNF326 (BioGRID) [PMID 35271311]; ZNF346 (BioGRID) [PMID 35271311]; ZNF638 (BioGRID) [PMID 35271311]; ZNF830 (BioGRID) [PMID 35271311]; ZRANB1 (BioGRID) [PMID 35944360].
SNRPA is in a complex with ACIN1 (CORUM) [PMID 12226669]; ALYREF (CORUM) [PMID 12226669]; AQR (CORUM) [PMID 12226669]; BCAS2 (CORUM) [PMID 11101529, 12226669]; BUD13 (CORUM) [PMID 12226669]; BUD31 (CORUM) [PMID 12226669]; BZW1 (CORUM) [PMID 11101529]; CACTIN (CORUM) [PMID 12226669]; CD2BP2 (CORUM) [PMID 12226669]; CDC40 (CORUM) [PMID 12226669]; CDC5L (CORUM) [PMID 11101529, 12226669]; CDK12 (CORUM) [PMID 12226669]; CFAP20 (CORUM) [PMID 12226669]; CIRBP (CORUM) [PMID 12226669]; CPSF6 (CORUM) [PMID 12226669]; CRNKL1 (CORUM) [PMID 12226669]; CTNNBL1 (CORUM) [PMID 12226669]; CWC15 (CORUM) [PMID 11101529, 12226669]; CWC22 (CORUM) [PMID 12226669]; DDX17 (CORUM) [PMID 12226669]; DDX20 (CORUM) [PMID 11748230, 15494309]; DDX23 (IntAct/CORUM) [PMID 12226669, 14681455, 26912367, 30765414, 30975767]; DDX39B (CORUM) [PMID 12226669]; DDX3X (CORUM) [PMID 12226669]; DDX41 (CORUM) [PMID 12226669].
SNRPA is in a complex with DDX46 (CORUM) [PMID 12226669]; DDX5 (CORUM) [PMID 12226669, 16373496]; DHX15 (CORUM) [PMID 12226669]; DHX16 (CORUM) [PMID 12226669]; DHX38 (CORUM) [PMID 12226669]; DHX8 (CORUM) [PMID 12226669]; DHX9 (CORUM) [PMID 12226669]; DNAJC8 (CORUM) [PMID 12226669]; DYNC1H1 (CORUM) [PMID 11101529]; EFTUD2 (IntAct/CORUM) [PMID 12226669, 14681455, 26912367, 30765414, 30975767]; EIF4A3 (CORUM) [PMID 12226669]; ESS2 (CORUM) [PMID 12226669]; GCN1 (CORUM) [PMID 11101529]; GEMIN2 (CORUM) [PMID 11748230, 15494309]; GEMIN4 (CORUM) [PMID 11748230, 15494309]; GEMIN5 (CORUM) [PMID 11748230, 15494309]; GEMIN6 (CORUM) [PMID 11748230, 15494309]; GEMIN7 (CORUM) [PMID 11748230, 15494309]; HSPA8 (CORUM) [PMID 11101529]; HTATSF1 (CORUM) [PMID 12226669]; IGF2BP3 (CORUM) [PMID 12226669]; IK (CORUM) [PMID 12226669]; ILF2 (CORUM) [PMID 11101529]; ISY1 (CORUM) [PMID 12226669]; LSM2 (IntAct/CORUM) [PMID 12226669, 14681455, 26912367, 30765414, 30975767].
SNRPA is in a complex with LSM3 (IntAct/CORUM) [PMID 12226669, 14681455, 26912367, 30765414, 30975767]; LSM4 (IntAct/CORUM) [PMID 12226669, 14681455, 26912367, 30765414, 30975767]; LSM5 (IntAct) [PMID 14681455, 26912367, 30765414, 30975767]; LSM6 (IntAct/CORUM) [PMID 12226669, 14681455, 26912367, 30765414, 30975767]; LSM7 (IntAct/CORUM) [PMID 12226669, 14681455, 26912367, 30765414, 30975767]; LSM8 (IntAct) [PMID 14681455, 26912367, 30765414, 30975767]; LUC7L3 (CORUM) [PMID 12226669]; MAGOH (CORUM) [PMID 12226669]; MFAP1 (CORUM) [PMID 12226669]; MOV10 (CORUM) [PMID 12226669]; MTREX (CORUM) [PMID 12226669]; NCBP1 (CORUM) [PMID 12226669]; NCBP2 (CORUM) [PMID 12226669]; NONO (CORUM) [PMID 16373496]; NUDT21 (CORUM) [PMID 12226669]; PABPC1 (CORUM) [PMID 12226669]; PAXBP1 (CORUM) [PMID 12226669]; PLRG1 (CORUM) [PMID 11101529, 12226669]; PPIE (CORUM) [PMID 12226669]; PPIH (CORUM) [PMID 12226669]; PPIL1 (CORUM) [PMID 12226669]; PPIL2 (CORUM) [PMID 12226669]; PPIL3 (CORUM) [PMID 12226669]; PPM1D (CORUM) [PMID 11101529]; PPM1G (CORUM) [PMID 12226669].
SNRPA is in a complex with PPP1CA (CORUM) [PMID 11101529]; PPWD1 (CORUM) [PMID 12226669]; PRKDC (CORUM) [PMID 11101529]; PRP4K (CORUM) [PMID 12226669]; PRPF18 (CORUM) [PMID 12226669]; PRPF19 (CORUM) [PMID 11101529, 12226669]; PRPF3 (CORUM) [PMID 12226669]; PRPF31 (IntAct/CORUM) [PMID 12226669, 14681455, 26912367, 30765414, 30975767]; PRPF4 (IntAct/CORUM) [PMID 12226669, 14681455, 26912367, 30765414, 30975767]; PRPF40A (CORUM) [PMID 12226669]; PRPF6 (IntAct/CORUM) [PMID 12226669, 14681455, 26912367, 30765414, 30975767]; PRPF8 (IntAct/CORUM) [PMID 12226669, 14681455, 26912367, 30765414, 30975767]; PUF60 (CORUM) [PMID 12226669]; RBM15 (CORUM) [PMID 12226669]; RBM17 (CORUM) [PMID 12226669]; RBM22 (CORUM) [PMID 12226669]; RBM25 (CORUM) [PMID 12226669]; RBM39 (CORUM) [PMID 12226669]; RBM42 (IntAct) [PMID 14681455, 26912367, 30765414, 30975767]; RBM8A (CORUM) [PMID 12226669]; RBMX (CORUM) [PMID 11101529]; RNPS1 (CORUM) [PMID 12226669]; SART1 (IntAct/CORUM) [PMID 12226669, 14681455, 26912367, 30765414, 30975767]; SCAF8 (CORUM) [PMID 11101529]; SF1 (CORUM) [PMID 12226669].
SNRPA is in a complex with SF3A1 (CORUM) [PMID 12226669]; SF3A2 (CORUM) [PMID 12226669]; SF3A3 (CORUM) [PMID 12226669]; SF3B1 (CORUM) [PMID 11101529, 12226669]; SF3B2 (CORUM) [PMID 11101529, 12226669]; SF3B3 (CORUM) [PMID 12226669]; SF3B4 (CORUM) [PMID 11101529, 12226669]; SF3B6 (CORUM) [PMID 12226669]; SFI1 (CORUM) [PMID 11101529]; SFPQ (CORUM) [PMID 11101529, 16373496]; SLU7 (CORUM) [PMID 12226669]; SMN1 (CORUM) [PMID 15494309]; SMN2 (CORUM) [PMID 15494309]; SMNDC1 (CORUM) [PMID 12226669]; SMU1 (CORUM) [PMID 12226669]; SNRNP200 (IntAct/CORUM) [PMID 12226669, 14681455, 26912367, 30765414, 30975767]; SNRNP27 (IntAct/CORUM) [PMID 12226669, 14681455, 26912367, 30765414, 30975767]; SNRNP40 (IntAct/CORUM) [PMID 12226669, 14681455, 26912367, 30765414, 30975767]; SNRNP70 (IntAct/CORUM) [PMID 12226669, 14681455, 21113136, 30765414, 33677607]; SNRPA1 (CORUM) [PMID 11101529, 12226669]; SNRPB (IntAct/CORUM) [PMID 11748230, 12226669, 14681455, 15494309, 21113136, 26912367 and 3 more]; SNRPB2 (CORUM) [PMID 12226669]; SNRPC (IntAct/CORUM) [PMID 12226669, 14681455, 21113136, 30765414, 33677607]; SNRPD1 (IntAct/CORUM) [PMID 11101529, 11748230, 12226669, 14681455, 21113136, 26912367 and 3 more]; SNRPD2 (IntAct/CORUM) [PMID 11101529, 11748230, 12226669, 14681455, 21113136, 26912367 and 3 more].
SNRPA is in a complex with SNRPD3 (IntAct/CORUM) [PMID 11101529, 11748230, 12226669, 14681455, 21113136, 26912367 and 3 more]; SNRPE (IntAct/CORUM) [PMID 11748230, 12226669, 14681455, 21113136, 26912367, 30765414 and 2 more]; SNRPF (IntAct/CORUM) [PMID 11748230, 12226669, 14681455, 21113136, 26912367, 30765414 and 2 more]; SNRPG (IntAct/CORUM) [PMID 11748230, 12226669, 14681455, 21113136, 26912367, 30765414 and 2 more]; SNRPN (CORUM) [PMID 11748230]; SNU13 (IntAct/CORUM) [PMID 12226669, 14681455, 26912367, 30765414, 30975767]; SNW1 (CORUM) [PMID 12226669]; SPEN (CORUM) [PMID 12226669]; SRRM1 (CORUM) [PMID 11101529, 12226669]; SRRM2 (CORUM) [PMID 12226669]; SRRT (CORUM) [PMID 12226669]; SRSF1 (CORUM) [PMID 11101529, 12226669]; SRSF11 (CORUM) [PMID 12226669]; SRSF2 (CORUM) [PMID 11101529, 12226669]; SRSF3 (CORUM) [PMID 12226669]; SRSF4 (CORUM) [PMID 12226669]; SRSF5 (CORUM) [PMID 12226669]; SRSF6 (CORUM) [PMID 12226669]; SRSF7 (CORUM) [PMID 12226669]; SRSF9 (CORUM) [PMID 12226669]; STRAP (CORUM) [PMID 15494309]; SYF2 (CORUM) [PMID 12226669]; TCERG1 (CORUM) [PMID 12226669]; TCF4 (CORUM) [PMID 11101529]; TFIP11 (CORUM) [PMID 12226669].
SNRPA is in a complex with THOC1 (CORUM) [PMID 12226669]; THOC2 (CORUM) [PMID 12226669]; THOC3 (CORUM) [PMID 12226669]; THOC5 (CORUM) [PMID 12226669]; THOC6 (CORUM) [PMID 12226669]; THOC7 (CORUM) [PMID 12226669]; TOP2A (CORUM) [PMID 11101529]; TRA2B (CORUM) [PMID 12226669]; TRIR (CORUM) [PMID 12226669]; TXNL4A (IntAct/CORUM) [PMID 12226669, 14681455, 26912367, 30765414, 30975767]; U2AF1 (CORUM) [PMID 12226669]; U2AF2 (CORUM) [PMID 12226669]; U2SURP (CORUM) [PMID 12226669]; USP39 (IntAct/CORUM) [PMID 12226669, 14681455, 26912367, 30765414, 30975767]; VIRMA (CORUM) [PMID 12226669]; WBP11 (CORUM) [PMID 12226669]; WTAP (CORUM) [PMID 12226669]; XAB2 (CORUM) [PMID 12226669]; ZNF207 (CORUM) [PMID 12226669].